tumor necrosis factor-mediated signaling pathway
Sus scrofa, Gene Ontology annotations

The series of molecular signals initiated by tumor necrosis factor binding to its receptor on the surface of a cell, and ending with the regulation of a downstream cellular process, e.g. transcription.

Identifier: GO:0033209
Synonyms: tumor necrosis factor-mediated signalling pathway
Parent terms: is a cytokine-mediated signaling pathway; part of cellular response to tumor necrosis factor
Aspect: biological process
Evidence codes: IBA biological aspect of ancestor; IEA electronic annotation; IMP mutant phenotype; ISS sequence or structural similarity

Genes annotated directly (7):
- TRAF2 (TNF receptor associated factor 2): involved in, IEA; IBA
- ADAM17 (ADAM metallopeptidase domain 17): involved in, IMP PMID:23389627
- TNFSF18 (TNF superfamily member 18): involved in, IEA; IBA
- ARHGEF2 (Rho/Rac guanine nucleotide exchange factor 2): involved in, IMP PMID:23389627
- STAT1 (signal transducer and activator of transcription 1): involved in, ISS
- IKBKB (inhibitor of nuclear factor kappa B kinase subunit beta): involved in, IBA
- TRAF1 (TNF receptor associated factor 1): involved in, IBA

Genes annotated directly: involved in, IEA (28):
- TNFSF11 (TNF superfamily member 11)
- PLVAP (plasmalemma vesicle associated protein)
- TRAF6 (TNF receptor associated factor 6)
- TNFRSF1A (TNF receptor superfamily member 1A)
- TNFRSF17 (TNF receptor superfamily member 17)
- TNFRSF13C (TNF receptor superfamily member 13C)
- RRAGA (Ras related GTP binding A)
- TNFRSF1B (TNF receptor superfamily member 1B)
- NFKBIA (NFKB inhibitor alpha)
- TRAF5 (TNF receptor associated factor 5)
- CD70 (CD70 molecule)
- FOXO3 (forkhead box O3)
- TRAF3 (TNF receptor associated factor 3)
- JAK2 (Janus kinase 2)
- LOC100622590 (putative inhibitor of apoptosis)
- DAB2IP (DAB2 interacting protein)
- TNFRSF4 (TNF receptor superfamily member 4)
- ST18 (ST18 C2H2C-type zinc finger transcription factor)
- FAS (Fas cell surface death receptor)
- PTK2B (protein tyrosine kinase 2 beta)
- TIFA (TRAF interacting protein with forkhead associated domain)
- A0A287BEA6
- RELA (RELA proto-oncogene, NF-kB subunit)
- NFKB1 (nuclear factor kappa B subunit 1)
- BIRC2 (baculoviral IAP repeat containing 2)
- TNFRSF18 (TNF receptor superfamily member 18)
- CARD14 (caspase recruitment domain family member 14)
- TRADD (TNFRSF1A associated via death domain)

Genes annotated directly: involved in, IBA; IEA (6):
- CHUK (component of inhibitor of nuclear factor kappa B kinase complex)
- NOL4L (nucleolar protein 4 like)
- NSMAF (neutral sphingomyelinase activation associated factor)
- TNF (tumor necrosis factor)
- TNFRSF11A (TNF receptor superfamily member 11a)
- TXNDC17 (thioredoxin domain containing 17)
